GO term: L-phenylalanine transmembrane transporter activity
Species: Xenopus laevis
Database: Gene Ontology annotations
Description: Enables the transfer of L-phenylalanine from one side of a membrane to the other. L-phenylalanine is 2-amino-3-phenylpropanoic acid.
Identifier: GO:0015192
Synonyms: L-phenylalanine permease activity
Parent terms: is a aromatic amino acid transmembrane transporter activity; is a L-amino acid transmembrane transporter activity
Aspect: molecular function
Evidence codes: IEA electronic annotation

Genes annotated directly: enables, IEA (4):
- slc16a10.L (solute carrier family 16 member 10 L homeolog)
- slc16a10.S (solute carrier family 16 member 10 S homeolog)
- slc16a2.L (solute carrier family 16, member 2 (thyroid hormone transporter) L homeolog)
- slc16a2.S (solute carrier family 16, member 2 (thyroid hormone transporter) S homeolog)
